establishment of organelle localization
Homo sapiens, Harmonizome dataset GO Biological Process Annotations 2015

The directed movement of an organelle to a specific location. (Gene Ontology, GO_0051656)

Link: http://amigo.geneontology.org/amigo/term/GO:0051656
Set type: biological process

Genes (222):
AMPH, SYTL5, KIF3B, RASGRP1, BLOC1S6, ACTR2, SNAPIN, FEZ1, MAP4, TOR1A, NMD3, UBB, PDCD10, ESPL1, DLGAP5, BLOC1S4, PCLO, CACFD1, RAB25, DCTN2, CHMP1A, AP3M2, CHMP2A, KIF13A, CHMP6,
MAP1B, NDEL1, CLASP1, SLIT1, EYA1, SPRY2, DTNBP1, CDCA8, DYNLT1, KIF22, RHOT2, DOC2B, ITSN1, PSRC1, CHMP2B, ARHGAP21, SCRIB, MAP2K1, STK25, SPICE1, XPO1, CHMP4C, RAB27B, ZW10, FNBP1L,
DCTN4, CUL3, CDK5, CPLX3, BECN1, SYT12, PAFAH1B1, CENPA, VPS4A, FMN2, AP3D1, CDCA5, SYT5, KIF3A, SH3GL2, MKKS, CHMP1B, NDC80, SYNE2, BBS2, FGFR2, NDE1, RAB27A, DCTN1, KIF5B,
UXT, SUN2, SYT8, DYNC1I1, KATNB1, CANX, SYT13, HTT, CPLX2, SYT9, MYH9, NUMA1, GEM, VAMP2, SPRY1, RRS1, NUSAP1, DNM2, P2RX7, SHROOM2, CENPF, ACTR3, OPHN1, SPIRE1, SPIRE2,
C2CD4A, CEP55, DYNC1H1, SYT6, MREG, BBS5, VPS4B, MLH1, LIN7A, FGF10, CPLX1, RPS15, MAPT, FYCO1, AP3B1, RPH3A, RAB3B, ARHGEF2, TH, SYT11, MYO5A, PACSIN1, RAB11B, SDAD1, RAB17,
RAB8B, YWHAZ, CHMP4B, SYTL2, MYH10, MYO7A, EIF6, DNAJC5, RHOT1, DDC, ARL6, PTK2, SNAP25, CHMP7, C2CD4B, CLN3, TMEM201, RPH3AL, KIFC1, SYT2, KIF18A, KIFAP3, BBS7, SYTL3, IKBKG,
AP3M1, SYT10, SYT7, SYT17, RAB11A, GPR143, GPSM2, RIMS1, SYT3, BLOC1S2, BLOC1S5, RAN, CDC42, NTN1, AP3S2, BLOC1S1, PLD2, DPYSL2, RAB5A, SYT14, SYTL1, CHMP5, TC2N, OTOF, DENND1A,
PDCD6IP, SYT16, CDC23, SYNE1, CTNNB1, SEH1L, PIP5K1C, KIF14, RAB8A, NECTIN2, HAP1, MAP1S, KIF2C, SNCA, ASIP, PAX6, DOC2A, PINX1, CDC42BPA, LRPPRC, BLOC1S3, CCNB1, AP3B2, KIF1B, ATP6AP1,
TRIM9, BBS4, SYT1, RAB3C, STON2, SYTL4, PRKCZ, CENPE, MOS, RAB3A, RAB3D, SYNJ1, SYT4, KASH5, CHMP4A, CDK5RAP2, WASL, SPDL1, INSC, COPG1, AP3S1, RAB1A
